Disease: X-linked congenital generalized hypertrichosis
Species: Homo sapiens
Database: GenCC gene-disease validity submissions
Identifier: MONDO:0010614

Genes (1):
- SOX3 (SRY-box transcription factor 3): supportive (x-linked, Orphanet) PMID:21636067
